Transcription factor: LHX1 (LIM homeobox 1)
Species: Homo sapiens
Database: ChEA3 tissue library, lung
Content: genes co-expressed with the factor in samples of this tissue

Co-expressed genes (300):
ZNF488, ENTR1, DDX21, BCAR3, DHX33, TARS1, VCX3B, CALB2, CCT5, GRIN2D, HDGF, NETO2, AHCY, CLUH, GEMIN4, NKRF, TSR1, TCOF1, IRAK1, CARD10, U2AF2, RUMY4, TTLL12, RFWD3, NSUN2,
HMGA1, EIF5A, VANGL1, PHKA1, GNPNAT1, BZW1P2, SSRP1, NCKAP1, AHSA1, F2RL1, CCT4, HPDL, SPIN4, CSAG4, FAM120A, TRAF7, DLST, MCM4, PTGES, NACC1, TOMM70, RUMY3, CUL4B, IMPDH2, PSMD2,
FSCN1, ARHGAP11A, CTC-756D1.1, ARHGAP29, CDK1, TNNT1, NCAPD2, PKM, RUMY2, PPM1G, KRT3, PELP1, QSOX2, FAM131C, KDM1A, GEMIN5, OLA1, MAP3K9, HNRNPL, SLC28A1, SET, GJB3, PAICS, EEF1A1P5, XPO1,
SAPCD2, PLK1, CUL3, OSTCP1, MRGBP, IARS2, ATIC, TNFRSF21, WNT9A, JPT2, TPX2, CCT7, NELFB, RRP1B, ITCH, SENP3, PRR11, MAGEA2B, FERMT1, TRAP1, KRT80, LMNB2, RACGAP1, MAGEA3, EFTUD2,
KIF2C, DYNC1H1, CCT3, KIF4A, SLC35F3, MAGEA6, NDC1, AREL1, CAD, ANKS6, TRIM28, LARP1, HSP90AA1, SULF2, CDCA5, CSAG3, BCAN, KLK6, MAG, FTLP12, XPO5, RARG, NUP188, PES1, PRPF19,
CDC25A, RP4-614C10.5, PPP1CC, GART, AKR1B1, XRCC3, ANLN, RPS6KA4, SF3B3, ITGA3, PPP6R1, CDCP1, MGAT5B, CDC20, UCK2, DNAAF5, INHBB, NUP205, CD109, GCLM, WDR5, IPO5, BUB1B, ZNF598, TTK,
RCOR1, TACC3, HMMR, ADRA1B, RP13-685P2.7, GTF3C4, CAB39, SORD, DVL1, EIF3B, TFAM, NOLC1, TMED8, MTHFD1, PTPA, SUPT16H, PTGES3, PADI1, TRMT61A, SHMT1, DOCK3, ADGRF4, ASAP2, CCNA2, FBXL19,
TCFL5, CDC42BPB, VDAC1, WDR3, BOP1, OR1F1, FOXM1, ZMYND19, VARS1, USP32P3, PLCB3, ADIPOR2, ALYREF, STRA6, GINS1, DEPDC1, SIRPB3P, PABPC1, ACTG1, NUCLEOLIN, DYNC2I2, ELFN2, FOXRED2, NPM1, CKAP2L,
NCAPG2, SEC14L2, ESPL1, NCAPH, ARTN, ALOXE3, SLC25A10, MYH15, PRMT5, PSAT1, CSNK2A2, KARS1, SRMS, MCM7, SPAG5, UHRF1, SLC5A6, ZNF560, ALDH1A3, EIF4G1, EIF4H, ABTB2, ZC3H18, TINAGL1, METAP1,
RP11-140L24.4, COASY, NGEF, KPNA2, LIMK1, RP11-415I12.2, DNA2, ADISSP, AC012501.3, CCT6A, RCC2, PTBP1, KPNB1, TMEM250, NUDT21, DROSHA, MEAK7, DDX54, FLNB, FBXO45, SOX12, C1QBP, DPH2, FAM81A, MYEOV,
SNRNP200, KLK4, KLK8, SHCBP1, HSPD1, PDCD11, PRPF8, RAP1GAP2, STK35, PABPC4, GUCA1B, WNT7B, FANCI, STIP1, CDCA4, HASPIN, KIF11, INTS13, NONO, MAGEA2, PHF19, SLC27A4, ORC1, KIF14, URB2,
IMMT, KRT8P35, FOXR1, SERBP1, FKBP4, C1QTNF6, SNAPC4, MCM2, UNG, RAP2CP1, YWHAE, POLD1, PPP1R14B, ENO1, SART1, SF3B2, ANAPC1, SACK1G, CCNF, CSAG1, BZW1, SLC16A1, SYNJ2, SPDL1, RP11-565P22.6
